GO term: asymmetric synapse
Species: Rattus norvegicus
Database: Gene Ontology annotations
Description: A type of synapse occurring between an axon and a dendritic spine or dendritic shaft. Asymmetric synapses, the most abundant synapse type in the central nervous system, involve axons that contain predominantly spherical vesicles and contain a thickened postsynaptic density. Most or all synapses of this type are excitatory.
Identifier: GO:0032279
Synonyms: Gray's type I synapse
Parent terms: is a neuron to neuron synapse
Child terms with annotated genes: postsynaptic density (498); mossy fiber rosette (2); asymmetric, glutamatergic, excitatory synapse (20); spine synapse (3)
Aspect: cellular component
Further genes annotated only to more specific terms: 504
Evidence codes: IDA direct assay; IEA electronic annotation; ISO sequence orthology

Genes annotated directly (20):
- Adora1 (adenosine A1 receptor): located in, IDA PMID:16481441
- Adora2a (adenosine A2a receptor): located in, IDA PMID:16481441
- Akap5 (A-kinase anchoring protein 5): located in, IDA PMID:15951119
- Arfgef2 (ARF guanine nucleotide exchange factor 2): located in, IDA PMID:15198677
- Chrm1 (cholinergic receptor, muscarinic 1): located in, IDA PMID:8182478
- Chrm2 (cholinergic receptor, muscarinic 2): located in, IDA PMID:8182478
- Chrm3 (cholinergic receptor, muscarinic 3): located in, IDA PMID:8182478
- Chrm4 (cholinergic receptor, muscarinic 4): located in, IDA PMID:8182478
- Chrna7 (cholinergic receptor nicotinic alpha 7 subunit): located in, IDA PMID:12077196
- Dbn1 (drebrin 1): located in, IDA PMID:15700273
- Gria1 (glutamate ionotropic receptor AMPA type subunit 1): located in, IDA PMID:12077196
- Gria2 (glutamate ionotropic receptor AMPA type subunit 2): located in, IDA (part of CA1 field of hippocampus) PMID:10701825; IDA PMID:12077196
- Gria3 (glutamate ionotropic receptor AMPA type subunit 3): located in, IDA PMID:12077196
- Grm7 (glutamate metabotropic receptor 7): located in, IDA PMID:9300765
- Gsg1l (GSG1-like): located in, IEA; ISO
- Hspa8 (heat shock protein family A (Hsp70) member 8): located in, IDA PMID:11230095
- Kcna4 (potassium voltage-gated channel subfamily A member 4): located in, IDA (part of neocortex; part of pyramidal neuron; part of hippocampal field; part of pyramidal neuron) PMID:14615029
- Mecp2 (methyl CpG binding protein 2): is active in, ISO
- Slc1a1 (solute carrier family 1 member 1): located in, IDA (part of hippocampal neuron; part of CA1 field of hippocampus; part of hippocampal neuron; part of CA3 field of hippocampus) PMID:10701825; IDA PMID:9542890
- Slc4a8 (solute carrier family 4 member 8): located in, IDA (part of brain) PMID:22102085
